Organism: Mus musculus
Source: Alliance of Genome Resources curated wild-type expression
Aspect: anatomical structure

Genes expressed here (6):
- Hoxd12 (homeobox D12): (TS27, RNA in situ) PMID:11850178
- Hoxd13 (homeobox D13): (TS27, RNA in situ) PMID:11850178
- Gdf5 (growth differentiation factor 5): (TS28, RNA in situ) PMID:11850178
- Hoxd11 (homeobox D11): (TS27, RNA in situ) PMID:11850178
- Hoxa13 (homeobox A13): (TS27, RNA in situ) PMID:11850178
- Col12a1 (collagen, type XII, alpha 1): (TS27, immunohistochemistry) PMID:8334298

Structure: hand connective tissue
Identifier: EMAPA:35392
Parent terms: is a connective tissue; part of hand
